# Gatifloxacin

Organism: Homo sapiens
Source: DSigDB
Evidence: ChEMBL activity

Targets (2):
- HSD17B10 (hydroxysteroid 17-beta dehydrogenase 10): Potency 31622.8 nM
- TDP1 (tyrosyl-DNA phosphodiesterase 1): Potency 28183.8 nM
